AT1G20910 (part 3 of 3)
Arabidopsis thaliana, AGRIS AtRegNet

DAP-seq targets, PMID 27203113, continued:
AT3G44370, AT1G43330, IRX14, AT4G36791, AT2G13630, AT2G33640, AT2G44070, AT1G26796, NdhL, CRS1, AT3G31023, AT2G24330, AT5G39560, PLAT1, CRF1, AT4G08094, UK/UPRT1, UBC23, AT4G06595, AT5G35780, AT3G47050, ERF4, AT5G04250, AT2G19140, AT3G10530,
AT1G28090, AT2G29780, AT5G27750, emb1273, AT4G02530, AT4G19860, ARA4, AT1G22160, BEH2, AT5G24352, AT1G70780, AT3G05260, AT1G43980, AT2G19825, HCF101, AT1G54575, AT2G32275, AT1G63055, BOP1, AL1, VPS2.1, NADK3, AT1G73580, AT1G51175, ty2,
AT3G42245, AT3G24790, ENODL6, FMO1, ACS5, AT2G05310, AT5G04440, AT1G23960, AT1G44990, AT5G44568, AT2G10965, AT2G18630, AT1G33420, APS1, AT5G54970, AT3G29265, AT4G10320, GLK2, UMAMIT44, AT5G25770, AT1G20250, AT2G05600, AT1G74990, AT2G31981, HPL1,
AT3G09510, GRF8, SEC3B, 5PTASE11, FRO3, ST4A, AT1G34400, IPT1, AT4G30940, VHA-A1, AT2G06940, AT3G48205, AT3G20640, MYB107, RAD51B, AT1G69980, ASY3, WOX10, MES1, AT3G47210, AT2G02870, BT3, AT1G47730, AT3G43490, AT1G11920,
AT3G14480, AT5G46020, AT1G65200, AT5G35777, AT1G42602, AT1G64730, SCRL27, AT5G23550, AT4G39760, AT5G43920, AT5G08270, CML23, AT2G01990, RBL2, KASI, AT4G09860, AT4G08485, AT1G50160, AT2G25460, AT1G42396, IQD29, IKU1, 3BETAHSD/D1, AT4G37690, LCR37,
ARR4, AT4G13760, KIN11, AT2G16405, BIGYIN, AT5G45230, AT1G75730, AT2G29970, CKA1, AT1G54790, AT3G43730, NTT, AT2G15560, AT1G02952, AT2G46150, AGL85, AT4G00270, AT1G78470, IAA9, NLM1, AT4G03292, AT3G27100, AT4G20200, AT1G60160, DML3,
AT3G30440, AT5G44578, AUF1, AT5G17720, AT1G47470, TUB8, PUM10, TPS8, AT1G02960, NPC3, MLO3, SBT3.12, AT1G43590, AT5G44590, NSP3, AT2G19300, SYP21, AT5G42232, HO4, AT4G26288, AT1G55045, AT5G23110, AT3G42680, AT4G34588, AT2G27395,
AT5G24480, AT5G44350, DPBF2, EMB3142, SUS3, TRFL6, AGAL1, CYP71B18, AT4G08790, AT5G35405, LGO, PTR2, CBP20, LCR7, AT2G02835, RAPTOR1, AT1G48680, FOLB2, AT3G42980, AT4G11930, B73, IGPD, AT1G68240, PYR6, AT4G09012,
AT5G54410, AT5G40460, AT2G04180, AT1G58007, AT4G36460, AT3G51180, MYC4, AT4G02300, AT2G25025, AT3G42220, AT4G12990, RGA1, AGD4, GGH3, AT1G71360, AT3G27290, IGMT3, scpl44, GEX3, AT5G26731, AT1G68552, AT1G27671, BPEp, AT3G17715, TOP1ALPHA,
AT4G09890, BAS, AT5G07020, AT5G30060, AT2G10520, AT4G18870, AT1G32390, AT1G32680, AT2G25790, AT5G22560, AT2G01680, AT3G57990, ELM1, AT5G35923, AT2G28370, AT1G27110, AT5G27140, APO1, AT1G55604, AT3G44810, AT1G33440, AT1G53600, AT1G48625, AT1G36730, AT3G54270,
AT3G19595, SHN3, AT3G29220, AT1G41855, sks5, PAF2, MYB36, AT4G32080, AT5G10504, AT1G11660, MYB81, AT5G17560, AT3G26700, GEK1, AT3G42622, ATG8D, AT3G45242, TBL26, AT1G71940, AT4G36970, OBP4, AT2G44175, BIP1, RPP4, AT2G27610,
AT5G36990, AT4G09540, AT2G04280, AT5G62830, AT5G15000, bZIP2, AT1G23205, AT5G26749, AT5G23950, AT4G04635, BAG2, AT3G29000, AT4G12060, CSLC12, YSL7, NAM, AT1G11700, TGA3, AT5G29720, AT1G32740, AT3G43320, BGAL5, AT5G36080, WUS, AGL31,
MC6, AT5G28491, NUDT11, AT1G64290, AT1G31310, AT2G24040, AT1G52430, Prx37, AT5G52680, CRCK2, ACS4, AT4G26650, KOR2, NAC070, AT5G02990, CYP81K2, WEB1, AT2G06000, PIP2;8, AT5G37880, PLE, AT2G18010, AT5G53770, AT1G22180, EULS3,
CPK21, AT5G54050, AT3G28900, WSIP2, AT4G09150, AT1G42490, AT5G28500, AT2G05755, SRP2, AT1G71110, AT3G49930, AT4G20830, SBH2, AT5G36226, PPK1, AT1G20550, AT1G67635, AT2G04800, TET14, CYCD6;1, AT3G44605, ESE3, AT4G06652, BLH4, AT3G32940,
AT3G03730, AT2G46050, AT4G17140, AT2G07212, NAC101, AT2G22241, AT5G42420, AT2G01560, TRM17, AT2G25480, AT1G43720, GYRB3, UGT73D1, AT2G03790, AT3G24780, AGL44, ABIL4, PIN7, AT1G20300, AT4G00420, LOX2, AT2G10605, AT5G56400, AT2G22426, AT4G10360,
AT3G27630, AT5G65660, AT1G30090, XRCC4, AT3G27327, AT2G05410, AT3G27800, PTB3, AT3G22937, AT1G61200, AT1G42525, AT5G24190, PUP17, ERF3, HSL1, AT4G00750, AT4G22740, AT4G07521, CESA4, AT1G35430, AT4G35410, SHM4, OFP13, YSL8, AT1G45688,
AT1G47705, AT2G01023, AT1G34792, QWRF4, ABCG24, AT1G61105, AT1G47640, TCL1, AAP2, AT4G32100, AT4G15970, AT5G38830, EXPB4, THAS1, AT2G02061, AT5G35420, AT5G62420, AT1G64880, AT1G10717, AT5G52150, AT1G18780, SD2-5, FBR12, AT5G25757, ABCG5,
AT1G44075, AT5G28920, PUB45, PTR4, AT1G12790, WRKY65, AT1G36190, AT3G20490, AT1G24610, AT5G03850, AT2G04675, COX6B, RAT5, DFL1, AT5G37290, AT3G43657, AT3G03510, CYP705A13, GSTU5, AT5G20160, AT1G26190, AT2G22160, AT5G37473, SQP2, AT1G32460,
CLE18, RH8, PAD3, EMB3131, BCA6, AT4G23432, AT3G12350, GATA1, AT2G07630, CDKC2, LHCB2.2, AT2G06060, MIR396b, AT1G12330, AT3G21100, AT1G32049, AT1G12530, AT3G28410, AT3G15650, AIR12, DOT5, UMAMIT32, AT5G60720, GATA12, LCR30,
AT5G22170, AT5G51300, AT1G57840, AT1G69981, KCS8, AT3G42390, AT3G16175, AT3G45920, AT4G18340, CNGC1, bZIP48, LURE1.6, OPT4, AT1G68490, NAC076, AT2G31005, NF-YB1, AT1G35735, AT3G31990, AT1G69450, WOX2, PFA-DSP2, AT3G19100, AT4G29530, AT5G25960,
MTK, AT1G56220, AT1G51300, AT2G24760, AT2G36560, LCR47, CSN5B, CLH2, AT4G37830, AT3G62900, AT5G01090, AT5G44970, AT4G15050, AT3G06125, RTNLB13, AT1G27880, AT1G66540, AT3G42645, ZIP3, AT3G12915, AT1G43310, SAP7, AT5G28710, XIE, CHR23,
AT2G28390, AT3G15570, AT5G27880, CYCJ18, MMP, PER4, AT3G02740, FSD2, AT1G43770, AT1G47625, QUL2, SKD1, VIM2, AT5G61620, AT5G67620, ERD5, AT3G43990, GSA1, AT5G33285, AT1G79720, LTP, Phox3, LCR73, GRIK1, AT2G46320,
AT1G74640, AT4G12820, ACA5, THI1, VSR2, BRG1, NANA, AT3G29830, AT4G03823, MYB92, AT1G06090, AT4G15040, LCR4, CYP83A1, AT1G23500, AT1G08750, ftsh3, AT5G37610, AT4G39838, AT1G03210, AT5G50860, AGP15, AT3G43550, AT3G42940, AT5G28253,
AT5G26670, AT2G10530, AGP18, TIM9, AT5G02140, AT3G45260, AT1G14640, AT5G45640, PBB1, AT2G07740, AT3G21390, AT2G15292, AT2G26135, SADHU5-2, AT2G28980, AT1G45231, AT5G17180, AT4G07806, AT3G44940, AT1G14580, AT1G36020, ATRX, AT4G19920, GRF11, AT3G24480,
AT3G07820, AT1G21060, AT5G59140, AT1G68360, AT3G29773, AT5G40470, AT3G30520, AT3G60990, AT4G29270, AT4G08078, AT4G20006, TBL2, HYL1, AGL26, AT1G60000, AT5G11310, IOS1, AT5G52882, CYP71B8, AT3G57100, AT5G25400, AT5G34500, GAPB, AT5G52270, RLP42,
MIR168a, BSU1, AT4G12050, AT1G33055, RAP2.10, AT2G05590, BTR1L, DREB2A, SnRK1.3, AT5G15270, AT3G11130, AT5G37440, SPH1, AUG3, AT2G39980, AT4G00315, AT3G06240, AT4G13615, MES10, AT1G61750, AT4G23110, AT4G13996, AT1G43020, AT4G08956, AT1G54670,
AT2G28410, AT3G42810, AT1G02681, ECT5, AT1G27220, AT2G01240, AT4G26020, AT2G01973, AT1G18810, AT5G28250, AT1G35990, PDE135, AT2G11180, AT5G36240, SAG12, AT3G30727, AT2G44280, AT2G15128, AT4G30770, TRP1, ENODL12, TPPH, AT3G27220, AT5G35800, AT1G44045,
RABH1d, UPL7, NRPE7, SSP4, AT1G62975, AT3G29647, AT4G30975, PIN5, AT2G10340, MYB80, AT5G42010, FAD3, AT4G03580, AT4G05590, MIR164b, AT3G24615, AT3G44450, AT4G34730, AT5G29624, AT5G39900, AFP3, AT1G56150, AT2G28580, AT5G37070, AT3G28520,
AT1G58010, RALFL14, AT1G72090, FUT4, ZDS, AT1G43030, AT4G01925, MES17, UGT84B1, AT5G28698, AT3G49050, LCR44, AT5G48675, BGAL2, TOPP5, AT1G44960, EMB3010, AT1G52700, AT5G36297, AT4G11770, DR4, AT1G66855, AT1G35960, UGT72E1, FOLK,
AT2G02970, CPK23, TRO, AT2G02680, AT2G33006, AT5G04520, AT2G04380, AT5G22600, AT2G44250, CYP71A25, AT1G61930, MES11, MYB3, HDG9, iqd2, SDHAF2, AT5G25940, AT5G35690, AT5G45700, AT4G02340, AT1G67060, AT4G35070, UMAMIT17, AT4G04296, AT3G26860,
AT2G24880, SPO11-2, AT5G28950, MYB47, AT3G31960, AT2G03936, PLDBETA2, ARFC1, LOG1, PTR1, SDP6, AT2G15060, HHP4, SEN1, ST2B, AT1G68650, RLP9, AT4G07950, AT5G32628, UMAMIT29, RALFL27, AT1G30200, AT3G17160, XBAT32, MIR397a,
AT5G04500, CAM3, AT1G64235, AT5G63680, AT4G16040, AT1G76200, AT3G47330, AT2G17043, AT5G05100, AT1G49790, AT5G61170, AT4G18282, AT3G19900, AT1G71870, AT2G32600, UGT74F1, PFD5, AT2G12935, AT3G32250, AT1G54905, APRR4, AT1G22420, AGP6, AT3G53170, AT4G12140,
AT2G04130, SUT2, NIP5;1, AT5G03020, MIS12, AT4G11040, AT1G47765, AGD13, MKP1, AT4G08135, AT2G20420, SCPL13, AT2G25350, AT4G06571, RUP1, AT3G49830, AT1G61710, AT1G75388, VPS25, AT2G03930, PDH-E1 BETA, GATA29, AT4G04313, AT3G22710, AT1G58265,
CYTOSLEEPER, AT2G38630, OPT8, AT1G71691, AT2G12640, AT5G48655, AT5G66370, RGP2, AT2G39000, AT1G59725, AT4G15053, AT2G12650, AT2G38995, PDF1.5, AT4G14990, AT5G51510, AT3G23605, AT2G26120, U1A, AT4G01895, AT2G17305, AT3G12981, UBP23, RGL1, AT1G36360,
AT5G29635, AT1G33135, AT2G23300, CRY1, AT2G28507, AT2G29840, PKT3, AGL92, AT5G48800, ATPXG2, SPPL2, AT3G29385, AT3G27140, RHD6, AT2G42470, KIS, CYP96A5, UBC31, BPM1, XPO1A, ABCD1, BARS1, AT5G24355, AT2G12400, NUDX15,
VPS2.3, AT5G38130, AT2G32040, IAA28, PRXCB, AT1G35780, AT3G22530, AT5G25451, AT2G10670, AT1G07160, PAA2, AT2G13590, PDF1.2c, AT1G31040, STM, AT4G25070, AT5G65274, AT1G45243, AT5G25990, CAX1, AT3G61660, AT1G64470, PLP1, AT1G43665, ERF5,
AT4G13320, AT3G62430, UGT73B5, DGL, AT3G49610, AT1G61620, AT5G35737, AT3G44080, UMAMIT13, MYB100, PG1, RST1, AT5G28916, LBD18, AT5G61990, MPK18, AT1G31720, AT5G08200, AT1G36185, AT3G44980, NET1B, NST1, ICK6, AT5G04310, BGLU28,
AT5G17730, AT1G47380, TBL1, AT5G39250, MUM2, AT4G00890, RHA1A, AT2G06870, AT3G48510, AT5G38037, AT2G14850, AT4G23610, WRKY10, FAR5, AT4G06676, GPAT6, AT3G01690, RR21, SNL3, ITPK4, SBT3.5, AT3G48410, AT5G62730, EIN3, AT1G34405,
AT4G36090, AT4G02489, AT1G21525, CYP710A3, AT5G26590, AT1G10730, AT3G23910, Plsp2A, AT2G39320, AT1G24068, CLPB2, AT4G07940, AT4G26820, AT5G27495, AT3G29110, AT3G26115, AT1G35612, HA1, TRFL1, ZF14, RBE, AT1G77280, AT4G02690, AT1G51790, AT1G05310,
AT2G46000, SCO1, SCAMP3, ARABIDILLO-2, SUC7, AT1G36035, AT2G17940, RLM3, AT2G12500, AT3G21770, AT1G26590, AT1G16635, AT5G25754, AT4G11450, HINT3, UBC10, NodGS, RCI2B, AT2G05820, AT1G33020, AT1G47317, FUS9, CID7, FRO2, MIR858a,
AT3G48745, AT4G16146, AGL62, AT4G28840, AT3G62907, WRKY20, AT1G31990, AT2G17000, SAMC2, AT1G42580, AT1G73440, AT1G64142, AT5G45500, AT3G05220, AGP4, ARA7, AT2G38152, AT1G63100, AT5G26990, RLP5, AT1G31983, AT2G12557, AT2G19870, XTH4, TPS14,
AT5G65320, AT1G42600, AT4G39060, AT3G45500, CDC20.2, CHIP, AT1G28375, AT5G41810, ARI10, WRKY39, MKK3, CID13, AT5G40600, AT1G36406, AT3G01890, DES1, UMAMIT30, AT3G04350, AT3G29805, AT1G32250, MSH5, ATGA2OX3, AT3G06310, GH3.4, AT3G44006,
AT4G04340, AT1G51900, AT3G42920, AT1G33470, AT5G28996, AT2G15020, AT5G35535, AT5G46710, AT5G41720, PP2-A11, AT1G10410, AT4G22265, AT5G23650, B ALPHA, AT1G72210, AT3G52955, RIK, UMAMIT33, GLL22, AT4G08050, AT1G04090, AT5G35200, AT2G06500, AT5G35540, CSLC04,
SOS2, AT1G68330, AT5G34770, ADS2, AT5G48700, UMAMIT46, MKK9, ACS6, AT3G52620, FYD, FOLB1, AT3G02250, AT5G35730, CLS, AT3G61200, NCED2, AT2G10720, AT5G20885, AT1G53345, CCR4, AT5G28850, AT4G09987, AT3G50210, AT1G30470, AT2G05752,
AT4G02487, AT5G28824, AT1G57777, AT5G66817, AT5G52430, AT4G36520, SCRL26, ATG8C, AT5G42410, MYB79, AT3G45252, ERF11, AT1G30280, AT5G32103, AT3G43120, OST1, SERK5, ACR7, AT4G02310, AT4G13265, AT3G29230, TRM10, FD3, TAS1B, AT5G48730,
AT3G58560, AT4G21445, AT5G28060, AT3G43890, AT2G06555, AT5G28845, AT1G67780, MIR156a, AT5G20370, AT5G10370, AT5G37120, APY2, MIR399b, AT2G38510, AT4G13442, LCR43, SMG7, AT1G01471, AT4G19730, AT4G07320, UGT88A1, LCBK1, AT1G72540, EIF2 BETA, LQY1,
AT4G23820, AT4G32230, AT5G52530, AT5G15790, 4CL5, AT2G30760, AT1G34530, AT5G33070, AT4G10080, AT2G22802, AT3G46150, AT3G27999, MIR773a, AT5G13830, ZFN2, AT3G44710, AT3G44718, ARFB1A, AT1G20735, AT3G51090, AT2G13150, PHT1;3, CHX25, NIT3, XRI1,
AT3G09990, PYRB, AT2G02498, AGL15, HAM2, AT2G01050, AT5G55960, SS2, AT4G07664, ATM, AT1G30790, AT5G22090, AT3G29620, AT5G50170, AT1G52130, AT2G03950, AT5G32470, ANAC087, PDE331, AT4G04255, LBO1, AT4G03770, AT5G17725, AT3G32387, AT1G65481,
AT3G09280, AT2G10110, AT2G41810, AT5G52552, AT4G00880, RPP27, AT1G01500, AT2G15815, S6K2, AT4G04990, ALDH2C4, ATTPS6, AT5G32610, AT2G07483, AT3G29440, LSP1, AT3G49307, AT4G27052, bHLH093, AT3G28985, AT4G36610, XBAT33, AT4G17998, AT4G18000, AT2G06845,
AT4G10613, AT5G27240, PFN2, AT1G56690, AT3G42310, AT3G44510, AT3G30214, LYM2, emb1345, AT3G46320, AT2G14605, bHLH071, AT5G52140, AT1G34770, AT1G64870, AT1G29010, OBE2, AAP1, AT3G43970, AT5G37530, tny, AMT1;3, PMEI1, AT3G45800, AT3G30281,
AT4G12670, NRT2.5, AT4G04730, AT4G08260, AT5G26090, CRLK1, AT1G43777, AT2G04690, AT5G60390, BIA1, AT3G29431, AT1G72230, UNE10, ATBETAFRUCT4, AT2G44820, TOM20-3, MSL3, MEE31, AT4G11910, FDM4, ATP-PRT1, AT1G32570, AT1G70209, AT3G27390, SUVH2,
AT5G28773, AT3G45525, SAG21, HY2, TPS5, AT2G23148, AT3G48131, AT2G36402, AT3G25670, AT5G44450, ESB1, AT1G32530, BNQ3, RPA1A, AT3G24513, AT2G15045, AT5G46230, AT5G44060, AT3G43430, AT3G43220, AT3G43630, AT5G38490, RBP45A, AT3G29660, AT3G42875,
AT2G43150, AT2G30670, MIR390a, MAT3, GRP14, NAC045, AT3G29797, GGP1, DEL2, AT2G10510, SHB1, AT1G19835, AT2G17600, AT4G06752, PME31, AT2G24205, AT1G52942, AT4G32610, EMB3135, SIP1, MEE15, MAPKKK15, AT1G66530, AT2G44578, TAF15,
AT5G05360, AT5G28940, AT1G42470, MYB64, AT1G56415, AT4G31830, AT5G40050, J2, AT2G17295, AT3G42445, AT2G19572, AT5G06270, AT4G01516, AT3G55665, AT4G05583, AT1G78060, AT1G76720, MVP1, AT5G32619, AT4G07706, RLK1, AT3G17480, GPAT3, CYP90D1, AT5G42450,
AT5G36230, RALFL4, AT2G37220, AT5G39240, DREB1A, AT5G24880, AT3G42970, AT3G25810, AT1G34220, AT4G08151, AT1G61740, BGLU15, AIR9, AT4G11655, AT5G61710, SMAP1, FAB1C, EME1B, AT5G37474, CYP71B14, CYP96A1, AT2G32320, EXPA15, MYBC1, AT4G10210,
AT3G29300, AT5G22160, AT4G03811, SERPIN1, AT1G14048, YAK1, AT1G43660, AT2G03565, AT5G56260, AT3G55490, AT5G27238, AT3G17230, SWEETIE, LCR72, AT1G04300, SCRL19, AGP5, AT1G24210, AT4G10870, UGP2, AT1G43810, AT3G03370, BTI2, GRX480, CSLC5,
SCRL8, AGL87, BAM4, AT5G12220, AT2G05910, AT2G24530, AT4G16150, Hop1, AT5G39493, AT2G11640, AT2G43630, AT4G10507, AT1G34545, AT4G09830, GSTU12, AT4G22720, AT4G09875, AT4G08680, PRS, AT3G61480, PID2, RABA1e, AT2G21190, AT2G10602, TRN1,
AT2G33710, AT3G16530, PAP26, NIT2, AT1G53285, AT4G34420, AT2G10537, GSTU15, AT2G28080, AT4G20790, AT5G61660, LSH9, ASPG1, AT5G51400, NUDX1, CRK3, AT5G40348, GPT2, AT4G21213, TBP1, AT2G34315, ENODL1, AT4G21720, AT5G22310, AT5G26080,
AT4G13450, AT3G62350, Rap2.6L, LCR86, AT2G32750, emb1579, AT5G28220, AT4G18660, PP2-A4, AT3G27090, AT3G43291, ARI5, EXO70H8, WOL, AT3G43410, AT5G64401, AT2G26500, AT2G25590, AT4G04760, AT3G28990, AT5G42223, AT2G16200, AT1G51410, AT5G42940, AT5G50330,
AT3G45180, AT1G35770, AT3G43573, AT3G29572, AT4G07454, AT4G27840, AT1G66780, UGT75B2, AT5G30450, AT1G11655, YUC6, SPPL5, MIR165a, AT4G07522, AT5G28465, AT3G10510, AT1G49520, GRF6, TRM27, AT1G42430, AT2G10850, AT1G10280, PUB22, AT3G60040, AT3G22180,
AT2G07580, AT1G54955, AT1G29270, AT1G54740, LSMT-L, AT4G15830, AT1G01910, NSP5, AT2G36040, AT2G11626, AT5G55565, RPA70D, AT2G17055, AT1G34340, OFP12, AT5G46950, OXS2, AT3G31460, AT3G21140, MOR1, AT5G17910, AT4G15061, AT5G45580, c-NAD-MDH2, ABR1,
AT1G35461, AT1G64340, PIN1, FAS2, AT4G08450, AT5G41590, AT2G10608, UMAMIT2, AT2G43280, AT1G62790, AT3G60710, AT2G15440, AT5G46873, AT5G12350, AT4G22513, TBL42, AT1G26580, NIA2, AT1G45904, AT1G11670, REV, PIRL3, MIR169g, KAS III, AT3G26750,
CYP78A7, AT4G17505, AT1G67530, AT3G50150, BGLU31, AT5G57210, AT1G53190, AT4G28890, AT3G50651, AT4G15640, AT2G06660, ABCI21, CLC-A, AT2G35680, CAX7, AT1G06450, AT1G53290, AT3G56520, AT3G14395, AT4G38090, AT5G56960, AT4G01170, KCS1, AT4G07825, AT5G03930,
AT5G37310, WRKY62, AT5G57785, ABA4, RHA2A, AT5G34925, KUP10, AT5G43560, NF-YA9, AT2G13363, MIR159b, AT2G36792, AT3G08762, AT1G07660, LBD28, AT2G28780, UGT74D1, AT1G70680, AT3G52990, AT1G61688, AT4G11950, AT5G07505, AT2G14690, AT1G53400, AT3G20900,
CYP78A5, NCED5, AT4G07380, TS1, AT1G61100, AT3G29430, AT1G26771, AT5G36300, EMB2745, AT2G23950, AT1G31710, NAC074, AT1G65750, AT1G33190, AT3G43170, AT4G09810, PME44, AT4G30100, AT3G18535, AT1G44510, AT1G26680, AT3G52765, AT4G12930, AT4G33120, AT1G16500,
PUP5, AT5G25820, IRX1, AT4G03876, MOB1-like, AT1G33130, VRN2, CYP81F3, AT5G35340, AT1G36490, AT4G01240, AT4G08136, AT2G06260, AT2G03010, NRPB3, PBB2, AT2G10590, IVD, AT1G20823, AT4G13200, SNI1, LAC7, AT1G04200, SHT, SADHU9-1,
sks7, AT2G05230, IPP1, AT5G41800, LBD8, AT3G55940, AT3G31980, AT3G29252, AST91, ddf2, AT2G41060, AT2G28401, AT4G07780, AT1G43820, emb2738, NAC019, AT4G18380, ADC1, AT1G30820, AT5G33100, AT2G40800, AT2G28140, NQR, AT2G30100, LBD25,
AT5G03705, AT3G42722, AT3G44175, AT1G22110, HXK1, AT3G25725, AT5G35810, SCRL14, AT3G21950, AT2G19010, AT2G03970, AT5G50361, NHD1, OLEO2, FBP7, AT3G16850, AT2G40316, AT5G27885, SAG20, AT1G51172, AT5G42895, AT3G17830, AT1G34570, AT3G25590, MIR865,
AT2G07150, AT1G16630, AT5G09462, AT3G29634, AT2G32280, AT3G29690, IAA33, AT2G17850, AT1G04171, UMAMIT45, AT4G17590, AT3G25210, LOG2, HB25, CRF4, CCB4, AT3G62336, AT5G11460, AT2G34080, AT3G43352, AT2G23093, AT1G35350, AT4G04953, AT1G63170, AT5G61412,
PMT5, LURE1.2, AT4G08145, AT5G43035, AT1G47970, XYL4, AT5G45210, TOPP8, CAT2, AT5G28880, HAP8, ATCSLB05, AT1G78310, MYB113, PAP6, AT1G61670, GDU4, AT3G30110, AT3G49810, ABF2, AT1G05370, RAB7A, PnsB5, GH9B8, AT1G04490,
AT3G27910, AT5G41110, AT3G23085, RLP38, AT5G24830, AT1G34380, AT5G28141, AT3G22160, RAN1, PSY, AOP3, IQD6, MYB51, MOS6, AT5G39220, AT2G15100, AL2, AT1G02380, CYP71A27, BGLU18, PRE5, mtLPD1, TMKL1, AT2G14840, AT2G14940,
GPX1, AT1G36280, AT3G09000, AT5G33315, AT4G15860, CYP71B5, AT1G24310, DA1, AT5G41630, AT5G49090, AT2G06910, AT1G13605, AT3G44380, AT2G14770, AT5G13240, AT3G44190, NAC13, GSR 1, AT5G26582, UPS5, CR88, DOF4.3, AT2G42100, AT5G46025, AT1G02700,
AT2G24645, AT5G26350, AT3G42313, AT2G10930, AT3G29033, AT2G27240, AT4G13960, AT3G16180, AT4G01580, AT4G04315, AT3G33572, MKK10, AT5G26630, AT4G37022, PGR3, HB-3, ACC1, AT3G27883, LON2, AT3G25880, AT3G57070, AT5G45510, AT2G15012, AT1G31530, ARO4,
RTFL12, AT1G61060, NDL3, AT2G16790, AT2G03580, VTC5, AT2G24960, AT2G23360, AT5G42370, EMB140, CAM7, AT1G36220, AT1G49560, ERF8, AT5G47150, AT1G43930, AT2G03500, AT1G50630, AT2G32970, AT4G12617, NPU, AT5G16070, AT4G28397, sks3, AT3G57000,
AT2G33760, AT3G22410, AT2G15340, AT3G44755, AT2G17960, AL4, NRPB4, EMB3105, CYP71B22, MIRO1, DOF6, AT4G16650, UGT71B5, AT1G66173, AT2G25185, DAYSLEEPER, SADHU1-2, AT1G77190, AT3G04050, AT2G19700, AT5G49680, AT1G36060, p24beta2, AT3G15960, AT5G59960,
AT5G51030, AT4G13505, AT1G56680, AT1G35760, AT4G23720, AT2G13710, ANT1, AT1G77530, AT3G43402, AT2G43580, AT1G67200, AT5G32875, AT3G29105, AT1G67300, AAE12, AT1G61685, AT5G44572, AT4G15470, AT2G39300, AT1G78020, TT5, AT2G14190, AT5G43535, AT1G71690, AT5G56590,
AT2G06420, AT5G48605, AT2G04730, AT2G04860, EDA31, AT2G40095, AT3G23633, AT1G34200, SADHU8-1, PMAT2, AT1G26860, AT5G19165, AT3G25610, AT1G65990, AT2G28671, AT3G44760, ABCI10, AT4G05630, AT5G15570, TCP14, AT2G42080, AGL12, AT2G46930, AT5G44575, AT4G07507,
AT4G13360, AT1G50730, CYP96A8, GH3.3, AT1G53690, AT3G27900, LSH6, AT5G50175, DOF4.4, AT1G08440, MIR403, ATA1, BR6OX2, AT1G49290, BRC1, AT4G04170, YUC8, AT5G49215, CPUORF7, KMS1, AT5G39540, GH9B1, RPSAb, AGL53, RKL1,
FUS6, AT2G18070, sks16, ABCA4, AT3G23850, LTA3, AT2G21465, MES18, GTR2, MYB40, AT5G51812, ABCC12, ROT4, AHP2, AT5G19257, AT4G12070, TOR, AGL93, HVA22F, VTI13, CPK27, TT7, AT2G14440, AT5G38690, AT5G51670,
cPT8, AT1G62250, AT4G29260, AT2G40130, AT5G43415, NIP1, AT3G45090, AT2G14843, AT3G24612, AT2G04250, AT2G30925, GAUT1, AT2G14950, AT5G36980, SDR4, AT2G34000, AT4G17915, eIF6A, AT5G14480, ckl7, AT1G21920, BSK1, AT3G30200, USPL1, ZIP7,
AT4G08035, AT5G35555, AT5G35610, AT5G03795, AT2G16900, AT2G34700, RAPTOR2, MYB31, WAG1, AT1G38131, CYP94D1, EMF1, HB-7, AT3G30390, AOP2, AT1G34230, AT1G20360, OSM34, AT1G52155, PROPEP2, AT2G20620, AT2G06960, CRK, AT1G08592, AT2G24240,
AT4G11940, AT4G39795, AT5G33253, AT1G50220, AT1G62310, AT3G30418, EXP3, AT5G28550, GulLO6, AT1G44890, AT4G00610, PAPP2C, AT3G28040, AT3G50020, TCP15, MEE57, AT2G16586, AT5G61590, AT2G21725, PAP3, AT3G46930, AT4G07946, AT4G14420, AT2G02960, LCR50,
AT1G36990, LBD38, AT3G17130, AT1G50954, AT2G01460, TBL22, AT1G20670, AT5G35430, AT5G20000, ATCSLA09, PDE338, AT4G28920, AT2G24625, AT2G16620, AT3G01660, AT5G35425, AT1G53035, AT5G62620, PGR5-LIKE A, FIS1B, LRX1, bZIP44, AT4G07550, MYB74, AT5G23665,
AT2G13980, SULTR3;1, AT1G77650, AT4G02100, AT5G02435, NIP4;2, AT1G52310, AT3G61260, AT4G09565, AT4G09880, CIPK19, AT1G30890, CAF1a, AT1G23700, AT1G03230, AT1G61900, AT3G03773, AT2G16460, AT5G26015, AT3G43660, AT1G05430, ZW9, AT5G57625, DIN2, ECS1,
AT1G63057, AT4G12370, AT4G19420, EXPA5, AT4G21500, AT5G27500, ERF1-1, AT5G61450, PUB17, AT1G69030, AT1G63206, AT5G40860, FAR4, RIBA2, TT1, AT3G62060, AT5G50915, CPK4, CLE11, IWS1, GBF6, AT5G28523, AT3G30320, SKS6, AT5G25210,
APT3, AT1G10490, LCR16, AT3G45420, FLA21, AT5G45790, AT1G79130, AT5G42330, VPS41, RAN-1, AT1G62650, ESM1, AT5G44925, AT1G37007, AT2G22930, ATDOF4.2, AT4G13720, AT2G41270, AT2G37610, AT5G42850, AT1G24010, AT1G53110, AT4G09644, BGAL7, AT5G41310,
AT1G77610, CM1, AT1G24388, AT1G07930, AT1G44085, AGP24, AT1G69060, AT5G22150, AT2G12460, GH3.17, RPT2, AT4G13690, AT5G45840, AT1G53420, AT5G28560, GRF2, AT1G77880, AT5G37890, AT3G50570, AT4G12005, AT1G33070, AT3G30745, TOC64-V, LIL3:1, CIP8,
PERK15
